sterol transport
Macaca mulatta, Gene Ontology annotations

The directed movement of sterols into, out of or within a cell, or between cells, by means of some agent such as a transporter or pore. Sterols are steroids with one or more hydroxyl groups and a hydrocarbon side-chain in the molecule.

Identifier: GO:0015918
Parent terms: is a lipid transport; is a organic hydroxy compound transport
Child terms with annotated genes: cholesterol transport (54); intracellular sterol transport (26)
Aspect: biological process
Evidence codes: IBA biological aspect of ancestor; IEA electronic annotation

Genes annotated directly (2):
- NPC1 (NPC intracellular cholesterol transporter 1): involved in, IBA
- NPC1L1 (NPC1 like intracellular cholesterol transporter 1): involved in, IBA

Genes annotated directly: involved in, IEA (13):
- MTTP (microsomal triglyceride transfer protein)
- OSBPL6 (oxysterol binding protein like 6)
- ABCG5 (ATP binding cassette subfamily G member 5)
- STARD3NL (STARD3 N-terminal like)
- NPC2 (NPC intracellular cholesterol transporter 2)
- STARD3 (StAR related lipid transfer domain containing 3)
- SCP2 (sterol carrier protein 2)
- ABCG4 (ATP binding cassette subfamily G member 4)
- VAPA (VAMP associated protein A)
- OSBPL7 (oxysterol binding protein like 7)
- OSBPL3 (oxysterol binding protein like 3)
- STAR (steroidogenic acute regulatory protein)
- OSBP (oxysterol binding protein)

Further genes annotated to more specific terms (45):
ABCA1 ABCA5 ABCA7 ABCG1 ABCG8 APOA1 APOA2 APOA4 APOA5 APOB APOC1 APOE APOM ARV1 CD36 CETP DCTN1 GRAMD1A GRAMD1B GRAMD1C LCAT LDLR LDLRAP1 LIPG LOC699486
MSR1 OSBPL1A OSBPL2 PIP4K2A RAB7A RELCH SCARB1 SERAC1 SOAT1 SOAT2 STARD4 STARD5 TPCN2 TSKU TSPO2 VAPB VPS51 VPS52 VPS53 VPS54
